# troponin complex

Organism: Homo sapiens
Source: Harmonizome dataset COMPARTMENTS Curated Protein Localization Evidence Scores
Set type: cellular component
Association: protein-cellular component associations by integrating evidence from manual literature curation
Measurement: association by literature curation

A complex of accessory proteins (typically troponin T, troponin I and troponin C) found associated with actin in muscle thin filaments; involved in calcium regulation of muscle contraction. (Gene Ontology, GO_0005861)

Genes (8):
TNNT1 TNNT3 TNNT2 TNNI2 TNNI3 TNNC1 TNNC2 TNNI1
